Organism: Mus musculus
Source: miEAA, miRTarBase mature

microRNAs (4):
- mmu-miR-466i-5p
- mmu-miR-466l-5p
- mmu-miR-466d-5p
- mmu-miR-466k

microRNA set: Mon1b
